Arg/ABL2
Homo sapiens, PTMsigDB

Category: kinase substrate sites curated by PhosphoSitePlus

Substrates and sites (15):
- CEBPB (CCAAT enhancer binding protein beta): Y78
- WWTR1 (WW domain containing transcription regulator 1): Y321
- SIVA1 (SIVA1 apoptosis inducing factor): Y34
- MICAL2 (microtubule associated monooxygenase, calponin and LIM domain containing 2): Y463; Y488; Y445
- PDGFRB (platelet derived growth factor receptor beta): Y686
- LGALS3 (galectin 3): Y79; Y118
- PSMA7 (proteasome 20S subunit alpha 7): Y153
- CAT (catalase): Y231; Y386
- MAPT (microtubule associated protein tau): Y310; Y394; Y197
- HRAS (HRas proto-oncogene, GTPase): Y137
- ITGB1 (integrin subunit beta 1): Y783
- IRF3 (interferon regulatory factor 3): Y292
- ABL2 (ABL proto-oncogene 2, non-receptor tyrosine kinase): Y439; Y261
- GPX1 (glutathione peroxidase 1): Y98
- CRK (CRK proto-oncogene, adaptor protein): Y221
